intraciliary transport
Xenopus laevis, Gene Ontology annotations

The bidirectional movement of large protein complexes along microtubules within a cilium, mediated by motor proteins.

Identifier: GO:0042073
Synonyms: intraflagellar transport; intraflagellar transport involved in cilium organization; intraflagellar transport involved in microtubule-based flagellum organisation
Parent terms: is a transport along microtubule; part of cilium organization
Child terms with annotated genes: intraciliary retrograde transport (4); intraciliary transport involved in cilium assembly (3)
Aspect: biological process
Evidence codes: IEA electronic annotation; ISS sequence or structural similarity

Genes annotated directly (2):
- daw1.S (dynein assembly factor with WDR repeat domains 1 S homeolog): acts upstream of or within positive effect, ISS
- ift70a.S (intraflagellar transport 70a S homeolog): acts upstream of or within, ISS; IEA

Genes annotated directly: acts upstream of or within, IEA (8):
dync2i1.L dync2i1.S ift25.L ift46.S ift74.L ift74.S ift81.L ift81.S

Further genes annotated to more specific terms (6):
- cep131.L (centrosomal protein 131kDa L homeolog)
- wdr35.S (WD repeat domain 35 S homeolog)
- wdr19.L (WD repeat domain 19 L homeolog)
- ift43.L (intraflagellar transport 43 L homeolog)
- dync2li1.S (dynein, cytoplasmic 2, light intermediate chain 1 S homeolog)
- pcm1.L (pericentriolar material 1 L homeolog)
